GO term: protein tyrosine/threonine phosphatase activity
Species: Xenopus tropicalis
Database: Gene Ontology annotations
Description: Catalysis of the reactions: protein threonine phosphate + H2O = protein threonine + phosphate; and protein tyrosine phosphate + H2O = protein tyrosine + phosphate.
Identifier: GO:0008330
Parent terms: is a phosphoprotein phosphatase activity
Aspect: molecular function
Evidence codes: IBA biological aspect of ancestor

Genes annotated directly: enables, IBA (7):
dusp10, dusp10.2, dusp16, dusp6, dusp7, dusp8, dusp9
